# HOXD1 (homeobox D1)

Organism: Homo sapiens
Source: ChEA3 tissue library, innate immunity
Content: genes co-expressed with the factor in samples of this tissue

Co-expressed genes (300):
AC062016.3, GEMIN2P1, BMS1P13, SPX, NPAS4, XXBAC-BPG118E17.10, CRYAB, HSPA8P13, ZNF90P2, RPS24P14, TSEN15P3, AL662852.1, AL929561.1, BX248413.1, CR388407.1, CR547123.1, CR933783.1, MUC5AC, XRCC6P1, VIP, VTCN1, DNAH17, MTCYBP12, AMBP, KRTAP7-1,
MAGEB18, CFAP95, RPL32P35, MTATP6P13, RP11-204E4.4, AC006326.3, DDX4, RP11-61D1.2, IGHV8-51-1, RP11-132E11.4, MTND4LP20, KRTAP20-4, TPMTP3, PRAMEF6, AC134915.1, GU182357.6, SERBP1P2, OR2G2, POU5F1P2, RPS29P13, RP11-373D7.1, BTBD17, SPPL2C, TTTY25P, OR4A1P,
AC135999.2, RP11-432M8.1, KB-1582A10.2, SLC6A21P, RP1-276J11.3, NDUFA5P7, RP11-12N13.1, TAAR9, OR51G2, RP4-663N10.3, ELK2BP, AMZ2P2, HTR2C, RP11-1325J9.1, RP11-266I3.8, MYL1, AC005040.3, ATP5MC1P8, INTS4P2, RP11-235D19.2, OR7A11P, MOB1AP2, RNASE12, OR10D3, ELOCP11,
ELOCP16, RP11-1030E3.2, C2CD4C, TP53TG3, DUTP5, AC073091.2, RP11-56O18.1, KRTAP9-3, VTA1P1, VN1R53P, RP11-144A16.3, RPL31P40, RP11-162D9.1, MTND6P12, OR10R2, RP11-529J17.1, LSM6P2, RPL7P37, CTA-444M12.3, ZDHHC20P2, RARRES2P5, AC002069.6, DEFT1P, OR5P3, HMGB3P15,
OR11M1P, SNRPGP13, CDC27P2, MTND5P7, MTCO1P44, OR13C4, DAZ1, VDAC1P4, RP11-235G24.2, OR8J3, RP13-313G19.2, ZSCAN12P1, TMEM207, RP11-359P18.1, RP11-310H4.6, ARAFP2, RP11-62L10.1, RP5-1193P9.4, AC092066.6, RP11-563H6.1, RP5-944M2.4, RP11-208C17.4, RP11-804M7.2, RP11-242C24.3, RBMY2JP,
RP11-373A6.1, SYTL5, RP13-228J13.9, RP11-69A21.2, MTND6P17, RBMY1D, OR4A18P, RP11-506B6.5, OR12D1, OR10H3, OR7A15P, GCNT1P2, USP17L13, RP11-223J15.2, OR2AF1P, PNLIPRP2, CHRNA4, OR52A5, IGFL1P2, MTND6P6, RP11-296L20.1, HMGN2P22, MTCO3P30, CDY3P, GXYLT1P2,
DEFB130A, RP11-1236K1.1, RP11-667F9.1, RP11-35D5.4, KYNUP1, TRIM51CP, RPL31P12, CH17-164J11.1, KRTAP9-7, OR51I2, RP11-336F14.1, TRIM64B, CRYBA4, OR4C49P, SERPINA12, OR6C7P, NFU1P1, GS1-44D20.1, USP17L9P, BTG4, OR4F6, RP11-774G5.1, USP17L21, RP11-776A13.2, DNAAF11P1,
ELN, CXorf66, CTD-2206N4.1, AC103563.3, YPEL5P1, RP11-702F3.2, AC016909.2, DEFB115, RP11-94P11.3, SPANXB1, RBMY2WP, GIP, RP11-429O2.1, MTND6P15, OC90, RP11-468N14.5, RPS27P5, DRC4, HNRNPA3P5, ANKRD26P2, WI2-2373I1.1, SLCO1B3, HMGN1P4, RP11-2G1.2, OR5H2,
USP9YP30, RP11-472E5.3, PPP1R15A, HSPA1B, CYCSP44, FTH1P9, FBXW10B, GPRC6A, RP11-769N22.2, HSPA8P17, OR2A12, RP11-1081L13.5, RP11-505O17.1, SEC61G, RAC1P6, TUBB8P7, UBE2V1P12, RP11-5O23.1, RP11-460B17.1, RP3-359N14.1, RP11-468N14.12, POTEB2, RBMY2HP, BNIP3P32, RP11-478B9.2,
RP11-107P7.1, ZNF554, RP11-1217F2.18, RP11-163O19.16, RP11-548K12.5, TRMT112P2, OR4R1P, CXorf51B, RSL24D1P8, ATP5PBP4, OR5D16, RP13-492C18.2, HSPA1A, RP11-483E23.2, RYR2, LTO1P1, SLC27A6, CHORDC1, AC012493.1, INMT-MINDY4, INTS4P1, RP11-639F1.1, RPS20P35, SLC5A4P1, BUD31P1,
IL1RAPL1, VN1R87P, SALL3, RP11-55C6.1, DIO2, CPNE4, OR52E1, CD8B2, ADH5P3, RP11-163O19.10, RP11-747I9.1, OR5AL1, RPL6P27, DNAJB11, RP11-571E6.4, MAGEB4, BMS1P10, ARSDP1, CDC50B, RP11-317P15.6, MED28P2, CBX1P3, SEPHS1P7, SEMA3E, RP11-56L13.4,
RPS23P8, PRAMEF5, RP11-385M4.3, MTND4P11, CACYBPP2, CH17-13I23.2, DEFB107A, UGT1A8, COL11A2P1, CDY2B, URAD, RPL17P12, MTTP, RP11-603B24.6, SSTR5, RP11-73B2.3, TRARG1, MRPS5P4, DEFB107B, ADAM20P3, RP11-390K5.1, SERTM1, HSPD1P10, RP11-69L16.6, ZNF165
